NONMMUG001359
Mus musculus, miEAA, NPInter mature

microRNAs (37):
mmu-miR-331-3p mmu-miR-299b-3p mmu-miR-5624-3p mmu-miR-1298-5p mmu-miR-7220-3p mmu-miR-409-3p mmu-miR-6367 mmu-miR-665-3p mmu-miR-351-5p mmu-miR-1a-3p mmu-miR-183-5p mmu-miR-299a-5p mmu-miR-206-3p mmu-miR-339-5p mmu-miR-200c-3p mmu-miR-758-3p mmu-miR-6349 mmu-miR-882 mmu-miR-153-3p mmu-miR-3473a mmu-miR-6370 mmu-miR-6540-5p mmu-miR-187-3p mmu-miR-874-3p mmu-miR-374c-5p
mmu-miR-185-5p mmu-miR-379-5p mmu-miR-6394 mmu-miR-429-3p mmu-miR-296-5p mmu-miR-615-3p mmu-miR-1193-3p mmu-miR-6382 mmu-miR-10b-5p mmu-miR-1224-5p mmu-miR-193a-3p mmu-miR-10a-5p
